# autosomal recessive limb-girdle muscular dystrophy type 2I

Organism: Homo sapiens
Source: Alliance of Genome Resources disease annotations
Evidence codes: IAGP association of genotype and phenotype; IEA electronic annotation; IMP mutant phenotype

An autosomal recessive limb-girdle muscular dystrophy that has material basis in homozygous or compound heterozygous mutation in the gene encoding fukutin-related protein (FKRP) on chromosome 19q13.3.

Associated genes (1):
- FKRP (fukutin related protein): implicated, IAGP PMID:21296577; IAGP PMID:16634037; IAGP PMID:15580560; 6 more | implicated via orthology, IEA based on Fkrp (Mmu)

Identifier: DOID:0110299
Synonyms: autosomal recessive limb-girdle muscular dystrophy 9; LGMD2I; LGMDR9; limb-girdle muscular dystrophy due to FKRP deficiency; limb-girdle muscular dystrophy-dystroglycanopathy, FRKP-related; limb-girdle muscular dystrophy-dystroglycanopathy, type C5
Parent terms: is a autosomal recessive limb-girdle muscular dystrophy
